Organism: Mus musculus
Source: miEAA, GO Annotations indirect mature

microRNAs (29):
- mmu-miR-181a-5p
- mmu-miR-19b-3p
- mmu-miR-1a-3p
- mmu-miR-206-3p
- mmu-miR-222-3p
- mmu-miR-324-3p
- mmu-miR-344d-3p
- mmu-miR-344e-3p
- mmu-miR-369-3p
- mmu-miR-374b-5p
- mmu-miR-374c-5p
- mmu-miR-410-3p
- mmu-miR-425-5p
- mmu-miR-466d-5p
- mmu-miR-466f
- mmu-miR-466f-5p
- mmu-miR-466h-5p
- mmu-miR-466i-5p
- mmu-miR-466j
- mmu-miR-466k
- mmu-miR-466l-5p
- mmu-miR-466m-5p
- mmu-miR-466n-5p
- mmu-miR-467e-5p
- mmu-miR-467h
- mmu-miR-511-3p
- mmu-miR-669m-5p
- mmu-miR-677-5p
- mmu-miR-7b-5p

microRNA set: regulation of blood vessel remodeling (GO:0060312)
